Gene group: Boss-type receptors (BOSS)
Species: Drosophila melanogaster
Database: FlyBase gene groups
Identifier: FBgg0000122
Parent terms: subgroup of Class c gpcrs (GPCR-C)

Members (1):
- boss (bride of sevenless)
